# GGAAUGU

Organism: Gallus gallus
Source: miEAA, miRBase Seed family mature

microRNAs (3):
- gga-miR-1a-3p
- gga-miR-1b-3p
- gga-miR-206
